# Congenital foot contractures

Organism: Homo sapiens
Source: Human Phenotype Ontology gene annotations

Genes with this phenotype in their diseases (2):
- GFM2 (GTP dependent ribosome recycling factor mitochondrial GFM2): Combined oxidative phosphorylation defect type 39 (ORPHA:565624, occasional)
- ZC4H2 (zinc finger C4H2-type containing): Wieacker-Wolff syndrome (ORPHA:3454, very frequent); Wieacker-Wolff syndrome (OMIM:314580)

Identifier: HP:0005745
Parent terms: is a Congenital contracture; is a Lower-limb joint contracture
